Organism: Xenopus tropicalis
Source: Gene Ontology annotations
Aspect: biological process
Evidence codes: IBA biological aspect of ancestor

Genes annotated directly (1):
- pold3 (polymerase (DNA-directed), delta 3, accessory subunit): involved in, IBA

GO term: DNA synthesis involved in UV-damage excision repair
Any DNA synthesis that is involved in UV-damage excision repair.
Identifier: GO:1904161
Synonyms: DNA synthesis involved in UV-damaged DNA endonuclease-dependent excision repair; DNA synthesis involved in UVDE-dependent excision repair; DNA synthesis involved in UVER
Parent terms: is a DNA synthesis involved in DNA repair; part of UV-damage excision repair
